GO term: carbohydrate derivative biosynthetic process
Species: Pseudomonas aeruginosa PAO1
Database: Gene Ontology annotations
Description: The chemical reactions and pathways resulting in the formation of carbohydrate derivative.
Identifier: GO:1901137
Synonyms: carbohydrate derivative anabolism; carbohydrate derivative biosynthesis; carbohydrate derivative formation; carbohydrate derivative synthesis
Parent terms: is a biosynthetic process; is a carbohydrate derivative metabolic process
Child terms with annotated genes: aminoglycan biosynthetic process (35); glycoprotein biosynthetic process (2); lipopolysaccharide biosynthetic process (74); nucleotide-sugar biosynthetic process (24); glycolipid biosynthetic process (31); vancomycin biosynthetic process (1); glyceraldehyde-3-phosphate biosynthetic process (1); glycerol-3-phosphate biosynthetic process (1); amino sugar biosynthetic process (5); deoxyribose phosphate biosynthetic process (5); ribose phosphate biosynthetic process (58); lipooligosaccharide biosynthetic process (23); glycosyl compound biosynthetic process (3); D-glycero-D-manno-heptose 7-phosphate biosynthetic process (1)
Aspect: biological process
Evidence codes: IEA electronic annotation

Genes annotated directly: involved in, IEA (5):
- algC (phosphomannomutase)
- glmS (glucosamine--fructose-6-phosphate aminotransferase)
- kdsB (3-deoxy-manno-octulosonate cytidylyltransferase)
- murG (undecaprenyldiphospho-muramoylpentapeptide beta-N- acetylglucosaminyltransferase)
- PA0842 (glycosyl transferase family protein)

Further genes annotated to more specific terms (197):
acpP, adk, alg8, algA, alr, amn, apt, arnA, arnB, arnC, arnD, arnE, arnF, arnT, atpA, atpB, atpC, atpD, atpE, atpF, atpG, atpH, carA, carB, ccmC,
cyaA, cyaB, dacC, ddlA, ddlB, dut, estA, fabZ, fliI, ftsI, ftsW, galU, glmM, glmU, gmd, gmk, gpsA, guaA, guaB, hisF2, hisH2, kdsA, lpxA, lpxB, lpxC,
lpxD, lpxK, migA, mpl, mraY, mrcB, msbA, murA, murB, murC, murD, murE, murF, murI, ndk, nrdD, PA0006, PA0011, PA0013, PA0141, PA0378, PA0732, PA0788, PA0938, PA1014,
PA1211, PA1345, PA1697, PA1792, PA1869, PA1944, PA1972, PA2022, PA2268, PA2428, PA2854, PA2963, PA3004, PA3047, PA3157, PA3219, PA3242, PA3310, PA3334, PA3373, PA3460, PA3480, PA3516, PA3517, PA3559,
PA3756, PA3958, PA4069, PA4338, PA4423, PA4425, PA4457, PA4458, PA4517, PA4562, PA4645, PA4818, PA5001, PA5002, PA5003, PA5008, PA5174, PA5238, PA5298, PA5455, PA5456, PA5457, PA5458, PA5459, PA5488,
pbpA, pbpC, ponA, ppx, prs, pslB, pslI, purA, purB, purC, purD, purE, purF, purH, purK, purL, purM, purN, purT, purU1, purU2, pvdF, pyrB, pyrC, pyrD,
pyrE, pyrF, pyrG, pyrH, rfaD, rfaE, rhlA, rhlB, rhlC, ribF, rmd, rmlA, rmlB, rmlC, rmlD, rodA, spoT, thyA, tmk, tpiA, upp, uppS, waaA, waaC, waaF,
waaG, waaL, waaP, wapR, wbpA, wbpB, wbpD, wbpE, wbpH, wbpI, wbpK, wbpL, wbpM, wbpW, wbpX, wbpY, wbpZ, wzm, wzt, wzx, wzy, wzz
